Gene set: hsa-miR-4785
Species: Homo sapiens
Database: Harmonizome dataset TargetScan Predicted Nonconserved microRNA Targets
Link: http://www.targetscan.org/cgi-bin/targetscan/vert_70/targetscan.cgi?mirg=hsa-miR-4785
Set type: microRNA
Association: target gene-microRNA associations predicted using nonconserved miRNA seed sequences
Measurement: association by computational motif search

Genes (62):
- CAPN15 (calpain 15)
- SLC35E2A (solute carrier family 35 member E2A (pseudogene))
- MT1H (metallothionein 1H)
- VMA12 (vacuolar ATPase assembly factor VMA12)
- DEFB126 (defensin beta 126)
- ERP44 (endoplasmic reticulum protein 44)
- CHAF1A (chromatin assembly factor 1 subunit A)
- SECTM1 (secreted and transmembrane 1)
- EOLA1 (endothelium and lymphocyte associated ASCH domain 1)
- DDX19A (DEAD-box helicase 19A)
- TLE1 (TLE family member 1, transcriptional corepressor)
- SOWAHD (sosondowah ankyrin repeat domain family member D)
- ZC3H4 (zinc finger CCCH-type containing 4)
- ZNF79 (zinc finger protein 79)
- ERVFRD-1 (endogenous retrovirus group FRD member 1, envelope)
- ADAMTS9 (ADAM metallopeptidase with thrombospondin type 1 motif 9)
- TTC9B (tetratricopeptide repeat domain 9B)
- RNF38 (ring finger protein 38)
- PSMB8 (proteasome 20S subunit beta 8)
- SLC30A2 (solute carrier family 30 member 2)
- NOS3 (nitric oxide synthase 3)
- KAT2A (lysine acetyltransferase 2A)
- IQSEC1 (IQ motif and Sec7 domain ArfGEF 1)
- TNFRSF19 (TNF receptor superfamily member 19)
- FLCN (folliculin)
- ELAPOR2 (endosome-lysosome associated apoptosis and autophagy regulator family member 2)
- AQP1 (aquaporin 1 (Colton blood group))
- OLIG2 (oligodendrocyte transcription factor 2)
- SLC13A3 (solute carrier family 13 member 3)
- LDHAL6B (lactate dehydrogenase A like 6B)
- ADCY5 (adenylate cyclase 5)
- ZNF628 (zinc finger protein 628)
- ULK1 (unc-51 like autophagy activating kinase 1)
- USP30 (ubiquitin specific peptidase 30)
- C10orf67 (chromosome 10 open reading frame 67)
- RBFOX3 (RNA binding fox-1 homolog 3)
- VANGL2 (VANGL planar cell polarity protein 2)
- HSPA12B (heat shock protein family A (Hsp70) member 12B)
- FAXDC2 (fatty acid hydroxylase domain containing 2)
- ATOH8 (atonal bHLH transcription factor 8)
- GBGT1 (globoside alpha-1,3-N-acetylgalactosaminyltransferase 1 (FORS blood group))
- FLVCR2 (FLVCR choline and putative heme transporter 2)
- CNGB1 (cyclic nucleotide gated channel subunit beta 1)
- TK2 (thymidine kinase 2)
- GIT1 (GIT ArfGAP 1)
- KLC2 (kinesin light chain 2)
- GPD1L (glycerol-3-phosphate dehydrogenase 1 like)
- BRS3 (bombesin receptor subtype 3)
- GRIPAP1 (GRIP1 associated protein 1)
- LRRC20 (leucine rich repeat containing 20)
- RAP2B (RAP2B, member of RAS oncogene family)
- PIK3R5 (phosphoinositide-3-kinase regulatory subunit 5)
- MMP15 (matrix metallopeptidase 15)
- SEC31B (SEC31 homolog B, COPII component)
- HFE (homeostatic iron regulator)
- ZNF324 (zinc finger protein 324)
- HSD17B13 (hydroxysteroid 17-beta dehydrogenase 13)
- IRF4 (interferon regulatory factor 4)
- RPS6KC1 (ribosomal protein S6 kinase C1)
- CRB2 (crumbs cell polarity complex component 2)
- FCRLA (Fc receptor like A)
- FSHR (follicle stimulating hormone receptor)
